Organism: Candida albicans SC5314
Source: Gene Ontology annotations
Aspect: biological process
Evidence codes: IBA biological aspect of ancestor

Genes annotated directly: involved in, IBA (4):
GLY1, CHA1, CAALFM_CR04880WA, CAALFM_C306280WA

GO term: L-threonine catabolic process
The chemical reactions and pathways resulting in the breakdown of L-threonine.
Identifier: GO:0006567
Synonyms: threonine breakdown; threonine catabolism; threonine degradation
Parent terms: is a L-threonine metabolic process; is a amino acid catabolic process; is a proteinogenic amino acid catabolic process
